# RBP7

Organism: Homo sapiens
Source: miEAA, miRTarBase mature

microRNAs (2):
- hsa-miR-215-5p
- hsa-miR-192-5p
